Organism: Mus musculus
Source: Rat Genome Database disease ontology annotations
Evidence codes: IEP expression pattern

Genes annotated directly (1):
- Hp (haptoglobin): IEP PMID:21388634

Disease: pasteurellosis
A primary bacterial infectious disease that results in systemic infection, has material basis in Pasteurella multocida, which is transmitted by animal bite, scratch, or lick. The infection has symptom joint pain has symptom fever, has symptom rigors, has symptom pneumonia, has symptom meningeal irritation, and has symptom tachycardia.
Identifier: DOID:11055
Synonyms: pasteurella infection; pasteurella infections; pasteurella infectious disease; pasteurelloses
Parent terms: is a primary bacterial infectious disease; is a Pasteurellaceae Infections
